Set: pancreatic bud
Species: Danio rerio
Database: FishEnrichr library Anatomy GeneRIF
Set type: genes linked to the term through PubMed papers that mention both

Genes (17):
- neurog3 (neurogenin 3)
- zfyve9a (zinc finger, FYVE domain containing 9a)
- anxa4 (annexin A4)
- neurod1 (neuronal differentiation 1)
- fgf24 (fibroblast growth factor 24)
- lnx2a (ligand of numb-protein X 2a)
- rbp4 (retinol binding protein 4, plasma)
- arxa (aristaless related homeobox a)
- lnx2b (ligand of numb-protein X 2b)
- pax4 (paired box 4)
- pthlha (parathyroid hormone-like hormone a)
- lamb1a (laminin subunit beta 1a)
- nav3 (neuron navigator 3)
- septin7b (septin 7b)
- ascl1b (achaete-scute family bHLH transcription factor 1b)
- fgf10a (fibroblast growth factor 10a)
- bmp2a (bone morphogenetic protein 2a)
